Organism: Mus musculus
Source: MSigDB 2026.2.Mm, GO cellular component

Members (26):
Ddx4, Ago2, Helz2, Ankrd34c, Tdrd1, Piwil4, Ddx3x, Tdrkh, Piwil2, Tdrd9, Helz, Carhsp1, Snrpg, Exd1, Tdrd5, Ddx3y, D1Pas1, Tdrd7, Mov10, Henmt1, Tdrd6, Mael, Piwil1, Asz1, Mov10l1,
Gtsf1

Gene set: GOCC_GERM_PLASM
germ plasm
Exact source: GO:0060293
